RNA polymerase I assembly
Homo sapiens, Gene Ontology annotations

The aggregation, arrangement and bonding together of a set of components to form the eukaryotic RNA polymerase I complex.

Identifier: GO:1990113
Synonyms: DNA-directed RNA polymerase I complex assembly; RNA Polymerase I complex assembly
Parent terms: is a protein-containing complex assembly
Aspect: biological process
Evidence codes: IBA biological aspect of ancestor

Genes annotated directly (1):
- PFDN5 (prefoldin subunit 5): involved in, IBA
